Organism: Sus scrofa
Source: Gene Ontology annotations
Aspect: molecular function
Evidence codes: IBA biological aspect of ancestor; IEA electronic annotation

Genes annotated directly (1):
- SLC5A6 (solute carrier family 5 member 6): enables, IBA; IEA

GO term: sodium-dependent multivitamin transmembrane transporter activity
Enables the transfer of a solute or solutes from one side of a membrane to the other according to the reaction: multivitamin(out) + Na+(out) = multivitamin(in) + Na+(in). Multivitamins include pantothenate, biotin and lipoate.
Identifier: GO:0008523
Parent terms: is a solute:sodium symporter activity; is a vitamin transmembrane transporter activity
